Organism: Caenorhabditis elegans
Source: Alliance of Genome Resources curated wild-type expression

Genes expressed here (22):
- unc-40 (Netrin receptor unc-40): (Nematoda Life Stage, in situ reporter) PMID:8861903
- mes-3 (Polycomb protein mes-3): (Nematoda Life Stage, immunohistochemistry) PMID:11729149
- plp-1 (Transcriptional activator plp-1): (Nematoda Life Stage, immunohistochemistry) PMID:19084000
- ceh-43 (Homeobox domain-containing protein;Homeobox protein ceh-43): (Nematoda Life Stage, in situ reporter) PMID:11747075
- ref-1 (Regulator of fusion ref-1): (Nematoda Life Stage, in situ reporter) PMID:16376329
- sdz-4 (F-box domain-containing protein): (Nematoda Life Stage, in situ reporter) PMID:15581881
- egl-18 (Putative transcription factor egl-18): (Nematoda Life Stage, in situ reporter) PMID:11532911
- ceh-16 (Homeobox protein engrailed-like ceh-16): (Nematoda Life Stage, in situ reporter) PMID:15659483
- tbx-38 (T-box protein 38): (Nematoda Life Stage, in situ reporter) PMID:15056620; (Nematoda Life Stage, immunohistochemistry) PMID:15056620
- tbx-8 (T-box transcription factor tbx-8): (Nematoda Life Stage, RNA in situ) PMID:15066124
- sdz-36 (SKN-1 Dependent Zygotic transcript): (Nematoda Life Stage, in situ reporter) PMID:15581881
- sun-1 (Sun domain-containing protein 1): (Nematoda Life Stage, immunohistochemistry) PMID:15100407
- scc-1 (Sister chromatid cohesion protein 1): (Nematoda Life Stage, immunohistochemistry) PMID:12808038
- elt-6 (Transcription factor elt-6): (Nematoda Life Stage, in situ reporter) PMID:11532911
- nhr-2 (Nuclear hormone receptor family member nhr-2): (Nematoda Life Stage, in situ reporter) PMID:9133437; (Nematoda Life Stage, immunohistochemistry) PMID:9133437
- inx-3 (Innexin-3): (Nematoda Life Stage, immunohistochemistry) PMID:12679112
- sdz-33 (F-box associated domain-containing protein sdz-33): (Nematoda Life Stage, in situ reporter) PMID:15581881
- glp-1 (glp-1/Notch intracellular domain): (Nematoda Life Stage, immunohistochemistry) PMID:8168128
- mrg-1 (Mortality factor related protein 1): (Nematoda Life Stage, immunohistochemistry) PMID:17215300
- tbx-9 (T-box transcription factor tbx-9): (Nematoda Life Stage, RNA in situ) PMID:15066124
- tbx-37 (T-box protein 37): (Nematoda Life Stage, in situ reporter) PMID:15056620
- cnd-1 (Neurogenic differentiation factor 1): (Nematoda Life Stage, in situ reporter) PMID:10976055; (Nematoda Life Stage, in situ reporter) PMID:18587405

Structure: ABarpa
embryonic cell
Identifier: WBbt:0006008
Parent terms: is a embryonic cell
